primary congenital glaucoma
Danio rerio, Alliance of Genome Resources disease annotations

A glaucoma that is characterized by damage to the optic nerves that reduces peripheral vision and leads to blindness, has material basis in mutation in the MYOC gene and appears before the age of 5 without other associated abnormalities.

Identifier: DOID:0050593
Parent terms: is a monogenic disease; is a physical disorder; is a glaucoma; is a Hereditary Eye Diseases
Child terms with annotated genes: buphthalmos (5); hydrophthalmos (5)
Evidence codes: IEA electronic annotation

Associated genes (2):
- tek (TEK tyrosine kinase, endothelial): implicated via orthology, IEA based on TEK (Hsa)
- cdk7 (cyclin dependent kinase 7): implicated via orthology, IEA based on KIN28 (Sce)

Further genes annotated to more specific terms (5):
- cyp1b1 (cytochrome P450 family 1 subfamily B member 1)
- foxc1a (forkhead box C1a)
- foxc1b (forkhead box C1b)
- lrp2a (low density lipoprotein receptor-related protein 2a)
- tyr (tyrosinase)
